Organism: Homo sapiens
Source: Harmonizome dataset Pathway Commons Protein-Protein Interactions
Set type: interacting protein
Association: protein-protein associations from low-throughput or high-throughput protein-protein interaction data
Measurement: association by data aggregation

Genes (115):
- LUC7L2 (LUC7 like 2, pre-mRNA splicing factor)
- WIPI2 (WD repeat domain, phosphoinositide interacting 2)
- FAF2 (Fas associated factor family member 2)
- SSBP3 (single stranded DNA binding protein 3)
- HBS1L (HBS1 like translational GTPase)
- DNAJB1 (DnaJ heat shock protein family (Hsp40) member B1)
- UBE2O (ubiquitin conjugating enzyme E2 O)
- ALYREF (Aly/REF export factor)
- PRKAB2 (protein kinase AMP-activated non-catalytic subunit beta 2)
- RNF2 (ring finger protein 2)
- MAPK3 (mitogen-activated protein kinase 3)
- DACT1 (dishevelled binding antagonist of beta catenin 1)
- EIF3I (eukaryotic translation initiation factor 3 subunit I)
- CHAF1A (chromatin assembly factor 1 subunit A)
- BTBD8 (BTB domain containing 8)
- ELP4 (elongator acetyltransferase complex subunit 4)
- MTA2 (metastasis associated 1 family member 2)
- SNW1 (SNW domain containing 1)
- ERCC6L2 (ERCC excision repair 6 like 2)
- GABARAPL1 (GABA type A receptor associated protein like 1)
- GABARAPL2 (GABA type A receptor associated protein like 2)
- KNL1 (kinetochore scaffold 1)
- FLNC (filamin C)
- SSB (small RNA binding exonuclease protection factor La)
- SYNGAP1 (synaptic Ras GTPase activating protein 1)
- MOV10 (Mov10 RNA helicase)
- PYCR3 (pyrroline-5-carboxylate reductase 3)
- ZMYM4 (zinc finger MYM-type containing 4)
- NOA1 (nitric oxide associated 1)
- SCML2 (Scm polycomb group protein like 2)
- RAD17 (RAD17 checkpoint clamp loader component)
- PPP2R1B (protein phosphatase 2 scaffold subunit Abeta)
- TOPAZ1 (testis and ovary specific TOPAZ 1)
- CREB1 (cAMP responsive element binding protein 1)
- WDR6 (WD repeat domain 6)
- PRKAG1 (protein kinase AMP-activated non-catalytic subunit gamma 1)
- LNX1 (ligand of numb-protein X 1)
- FLNA (filamin A)
- YWHAH (tyrosine 3-monooxygenase/tryptophan 5-monooxygenase activation protein eta)
- ESF1 (ESF1 nucleolar pre-rRNA processing protein)
- YWHAE (tyrosine 3-monooxygenase/tryptophan 5-monooxygenase activation protein epsilon)
- ILF3 (interleukin enhancer binding factor 3)
- ZNF32 (zinc finger protein 32)
- DIXDC1 (DIX domain containing 1)
- H4C6 (H4 clustered histone 6)
- PRKAB1 (protein kinase AMP-activated non-catalytic subunit beta 1)
- PRKAG2 (protein kinase AMP-activated non-catalytic subunit gamma 2)
- IGF2BP2 (insulin like growth factor 2 mRNA binding protein 2)
- ZNF33A (zinc finger protein 33A)
- GLRX3 (glutaredoxin 3)
- NUMA1 (nuclear mitotic apparatus protein 1)
- PRKAA1 (protein kinase AMP-activated catalytic subunit alpha 1)
- RING1 (ring finger protein 1)
- NCOR2 (nuclear receptor corepressor 2)
- WDR26 (WD repeat domain 26)
- LAS1L (LAS1 like ribosome biogenesis factor)
- CEP350 (centrosomal protein 350)
- KIF11 (kinesin family member 11)
- GABARAP (GABA type A receptor-associated protein)
- ZNF33B (zinc finger protein 33B)
- PHC2 (polyhomeotic homolog 2)
- CEP135 (centrosomal protein 135)
- H1-10 (H1.10 linker histone)
- GLDC (glycine decarboxylase)
- IPO9 (importin 9)
- MAP1LC3B (microtubule associated protein 1 light chain 3 beta)
- IGF2BP3 (insulin like growth factor 2 mRNA binding protein 3)
- DNMT1 (DNA methyltransferase 1)
- SDF4 (stromal cell derived factor 4)
- PLK1 (polo like kinase 1)
- BPTF (bromodomain PHD finger transcription factor)
- NASP (nuclear autoantigenic sperm protein)
- LTV1 (LTV1 ribosome biogenesis factor)
- HNRNPA2B1 (heterogeneous nuclear ribonucleoprotein A2/B1)
- RB1CC1 (RB1 inducible coiled-coil 1)
- H2BC3 (H2B clustered histone 3)
- HSPBP1 (HSPA (Hsp70) binding protein 1)
- PPP5C (protein phosphatase 5 catalytic subunit)
- EEF1B2 (eukaryotic translation elongation factor 1 beta 2)
- AASDHPPT (aminoadipate-semialdehyde dehydrogenase-phosphopantetheinyl transferase)
- NUCLEOLIN (nucleolin multifunctional protein)
- STIP1 (stress induced phosphoprotein 1)
- ILF2 (interleukin enhancer binding factor 2)
- NUDC (nuclear distribution C, dynein complex regulator)
- AHDC1 (AT-hook DNA binding motif containing 1)
- IGF2BP1 (insulin like growth factor 2 mRNA binding protein 1)
- YBX1 (Y-box binding protein 1)
- H1-4 (H1.4 linker histone, cluster member)
- PPP2R2D (protein phosphatase 2 regulatory subunit Bdelta)
- H2AC4 (H2A clustered histone 4)
- KHDRBS1 (KH RNA binding domain containing, signal transduction associated 1)
- BRWD1 (bromodomain and WD repeat domain containing 1)
- DCAF12L2 (DDB1 and CUL4 associated factor 12 like 2)
- CSNK1D (casein kinase 1 delta)
- CBX6 (chromobox 6)
- KRI1 (KRI1 homolog)
- CDC37 (cell division cycle 37, HSP90 cochaperone)
- PABPC1 (poly(A) binding protein cytoplasmic 1)
- CKAP4 (cytoskeleton associated protein 4)
- PRKAA2 (protein kinase AMP-activated catalytic subunit alpha 2)
- POLA2 (DNA polymerase alpha 2, accessory subunit)
- KIF20B (kinesin family member 20B)
- RTL9 (retrotransposon Gag like 9)
- SQSTM1 (sequestosome 1)
- ATG13 (autophagy related 13)
- PPP1R3A (protein phosphatase 1 regulatory subunit 3A)
- CLNS1A (chloride nucleotide-sensitive channel 1A)
- VTN (vitronectin)
- SETDB1 (SET domain bifurcated histone lysine methyltransferase 1)
- IRF1 (interferon regulatory factor 1)
- GNL3 (G protein nucleolar 3)
- DBN1 (drebrin 1)
- OBSL1 (obscurin like cytoskeletal adaptor 1)
- H1-2 (H1.2 linker histone, cluster member)
- H3-4 (H3.4 histone, cluster member)

Gene list: ULK2
unc-51 like autophagy activating kinase 2. This gene encodes a protein that is similar to a serine/threonine kinase in C. elegans which is involved in axonal elongation. The structure of this protein is similar to the C. elegans protein in that both proteins have an N-terminal kinase domain, a central proline/serine rich (PS) domain, and a C-terminal (C) domain. The gene is located within the Smith-Magenis syndrome region on chromosome 17. Alternatively spliced transcript variants encoding the same protein have been identified. [provided by RefSeq, Dec 2008] (NCBI Entrez Gene Database, 9706)
Link: http://www.ncbi.nlm.nih.gov/gene/9706
